# autosomal recessive nonsyndromic deafness 112

Organism: Rattus norvegicus
Source: Rat Genome Database disease ontology annotations
Evidence codes: ISO sequence orthology

An autosomal recessive nonsyndromic deafness characterized by postlingual progressive sensorineural hearing impairment that has material basis in homozygous or compound heterozygous mutation in the BDP1 gene on chromosome 5q13.2.

Genes annotated directly (1):
- Bdp1 (BDP1 general transcription factor IIIB subunit): ISO from OMIM; ISO from ClinVar PMID:25741868

Identifier: DOID:0111637
Synonyms: autosomal recessive deafness 112; BDP1-RELATED CONDITION; DFNB112; HEARING LOSS, AUTOSOMAL RECESSIVE 112
Parent terms: is a autosomal recessive nonsyndromic deafness
